microRNA set: vitamin D receptor signaling pathway
Species: Mus musculus
Database: miEAA, miRPathDB GO Biological process mature

microRNAs (12):
- mmu-miR-23a-3p
- mmu-miR-135a-5p
- mmu-miR-532-5p
- mmu-miR-449b
- mmu-miR-511-5p
- mmu-miR-23b-3p
- mmu-miR-449a-5p
- mmu-miR-449c-5p
- mmu-miR-34c-5p
- mmu-miR-34a-5p
- mmu-miR-135b-5p
- mmu-miR-582-5p
